# Primary somatosensory area, upper limb

Organism: Mus musculus
Source: Enrichr library Allen Brain Atlas
Set type: genes expressed above or below the brain average in a brain structure
Resource: http://www.brain-map.org/

Up-regulated or higher (301):
Col19a1, Vps8, Hes5, Dpy19l1, Pknox2, Klhdc1, Ctu1, Lmtk2, Pitx3, Kcnb1, Ccin, KIAA1107, G2e3, Prickle1, Bola1, Hpgds, Padi3, Gsc2, CCL13, Ccdc86, Fat3, Opn1sw, Mnx1, Ier5, Tfam,
Wnt10a, Rpp25, Irf5, Pter, Xpo5, Pak5, Gnl1, C3ORF14, C17ORF59, Stard8, Jdp2, Lrwd1, Rpap3, Soat2, Melk, OR11L1, Wnt9a, Lamb3, Slc9a5, Exoc8, Psmg3, Pcsk9, Nlk, Tnfrsf8, Pdcd1,
Camta2, Ddx19a, Tmem220, Adrb1, Vps72, Vopp1, Cryba4, Hcfc2, Zscan5b, Hhipl1, Kcnh7, Brip1, Ncf2, Smtnl1, Zdhhc8, Coq9, Stard3, Pld4, Arpp19, Map3k8, Kcnh5, Ttll11, Zbtb45, Kif20a, Sidt1,
C2ORF69, Gbp5, Trpm6, Drp2, Hoxa7, Wwc2, Tspan5, Tmem215, Hoxd12, Stap1, Ociad2, Efhd2, Afap1l1, Gatad2b, Satb2, Srpk2, Gask1b, Gabrr2, Gca, Chrm3, Ulbp1, Mmadhc, Septin1, Prkag1, Tspan11,
Dpp3, Usp49, Abcd2, Sinhcaf, Papln, Spink1, Vip, Gpa33, Pcdhb12, Larp1, Foxo3, Dact2, Ttc7, Spats2l, Myl2, Ubxn6, Septin8, Pop5, Ly6e, Hormad2, Cacng2, Dcbld2, Slc4a11, Ppp1r37, Lrrc4c,
Abhd14a, Sytl2, Tbc1d30, Mmgt1, Myl4, Aoc3, Pdzrn3, Hddc3, Zbed3, Sec13, Tmem132d, Tmprss11e, Jsrp1, Aco1, Abl1, Oxsm, Or56a3, Il17ra, Cyp24a1, Ndfip2, Efna5, Tmem88, Extl1, Adad1, Lrrc57,
Cdc26, Trak2, Rab6a, Cebpe, Pde8b, Zfp507, Spib, Fmo5, Pdk1, Opcml, Prex1, Trim40, Dpp8, Golga2, Fgfr1op2, Itgav, Spag5, Sack1g, Dync2i1, CCL21, E2f8, Fam47c, Ehf, Trim11, Acrv1,
Katnal1, Mrpl48, Rapgef1, Cdh12, Ap4s1, Hgf, Cyrib, Snw1, Pomgnt1, Crybb1, Casz1, Rassf3, Irx6, Hao2, Fcer2a, C15ORF40, Dll4, Hecw2, ZNF416, Pclo, Egln1, C10ORF90, R3hdm1, Zc4h2, Pak1,
Dkk2, Qtman, Rftn2, Pcdhb4, Tdg, Mylk3, Hoxc12, C17ORF96, Rfwd3, Prrg3, Pir, Arl13a, Nrl, Prss33, Tmem214, Sptlc3, Neto2, Rorb, St6galnac6, Myo1b, Tnfrsf11a, KIAA1715, Flrt1, Retreg3, Fadd,
Pla2g2e, Arhgap45, Slc10a2, Alas2, Adam2, Myo18a, Eya4, Crnkl1, Rfc5, CXORF56, Zmat5, Gipc1, Ndrg3, Zfp451, UGT2B7, Acap3, Trim27, Mrps34, Man1c1, Sel1l3, Ccr9, Pip5k1c, Slc60a1, Arhgef25, Kcnq5,
Ppm1l, Hs6st3, Fmr1, Dusp3, Rhobtb2, HIST2H2BF, Mtus2, Rnf214, Spire1, Rbp2, Utp25, Csta1, Id2, Acap1, Epor, Slc26a1, Bmp1, Chrnd, Mllt3, Acvr1c, Amdhd1, Sema3g, Cenpk, Krt77, Ccnt1,
Tmem14a, Dnase1l2, Itpa, Tbc1d7, Apba3, Tmem196, Tesmin, Sirt6, Arhgap20, Nectin3, Klk5, Atoh8, Aurka, Syt12, Spry2, Slc9a9, CLEC18B, Klk9, Irgq, Ramac, Tmem42, Dlg5, Nt5c, Loxl3, Raph1,
Dtwd1

Down-regulated or lower (300):
Abat, Abhd4, Actr5, Adam28, Adamts16, Adcy3, Adgrg1, Adh7, Adhfe1, Adora3, Ahcyl2, Akr1d1, Amigo2, Amy2b, Apeh, Apool, Aqp4, Arl10, Arpc2, Arrdc1, Arrdc3, Atp11a, Atp1a2, Axin1, Axl,
Baiap3, Bcan, Bex3, Bpifa1, Btd, C16ORF62, C17ORF74, C1ql2, C21ORF62, Cacfd1, Cachd1, Cacng5, Calb2, Carhsp1, Ccdc106, Ccdc77, Cd74, Cd81, Cd99l2, Cdkal1, Cdkn2c, Cds2, Chek2, Chst2, Cldn7,
Clic6, Clptm1l, Clrn3, Cmtm5, Cmtm8, Col2a1, Col4a5, Col6a6, Copb2, Coq7, Cp, Crabp1, Crlf2, Ctnna3, Cyb561d2, Cyp2e1, Daam2, Dbi, Dcaf10, Dcp1b, Ddc, Depdc7, Dkk4, Dlk1, Dnajc19,
Dnajc5g, Dnmt3b, Dpysl3, Dpysl5, Ece2, Elf3, Elmo1, Endod1, Entpd2, Exosc1, Fads1, Fam89b, Fbxl4, Fgf21, Fgfr1, Fhl1, Fibp, Folr2, Fpgs, Fzd8, Gabarap, Galns, Galr1, Gch1, Gdpd2,
Get1, Gfap, Gfra1, Gfus, Ghr, Gkap1, Glb1l3, Glo1, Glp1r, Glra2, Gltp, Glud1, Gmps, Gnat1, Gpc3, Gphn, Gpr139, Gpr171, Gprc5b, Grb10, Gsx2, Gtf3c2, Ngb, Hcrtr1, Higd1a,
Hmga1, Hmgcs2, Hopx, Hormad1, Htr2c, Igdcc4, Igf2, Il17rb, Il17rc, Impg1, Irf8, Itgb1bp1, Itih3, Jarid2, Junb, Klhl34, Klkb1, Krt81, Ldlr, Letmd1, Lhfpl3, Lhx5, Lmo1, Lrig1, Lrrc42,
Mab21l2, Maged2, Magel2, Map3k1, Mapk3, Ebf3, Mettl21a, Mgp, Mki67, Mlc1, Mmaa, Mmp15, Mogat1, Mospd1, Mrpl19, Msto1, mt-Nd3, Mvk, Mylk, N4bp2, Nab2, Ncam1, Ndrg1, Nrf1, Nfil3,
Nfyc, Nit2, Nr2e3, Nrg4, Nrip2, Nts, Odf2l, Oprm1, Or1j1, Or4c3, Os9, Ostc, P2ry14, Pacs2, Pcbp3, Pcsk6, Pdcl2, Pde1c, Pdlim2, Pelo, Pla2g4c, Plcd1, Plk3, Plxdc2, Polr2m,
Pou4f1, Ppm1n, Ppp2r2b, Ppp4c, Prdx1, Mbp, Prkn, Prr18, Rasgrp3, Rbm4, Rcbtb2, Ret, Rftn1, Rgs3, Rinl, RNASET2, Rnf128, S100a16, Samhd1, Scand1, Scarb1, Sec61g, Selenop, Sema6d, SERPINB1,
Sfxn1, Shd, Shisal1, Shq1, Shroom4, Sigirr, Sit1, Slc13a3, Slc17a6, Slc18a1, SLC22A24, Slc2a5, Slc34a1, Slc39a12, Slc5a3, Slc6a11, Slc6a9, Sntb1, Snx20, Snx22, Sox13, Sparc, Spint2, Spo11, Srprb,
Stat3, STRA13, Stx16, Styxl1, SULT1C3, Sytl3, Tacr3, Tapbp, Tbkbp1, Tfpi, Thumpd1, Timcc, Timp3, Tmem106c, Tmem176a, Tmem247, Tmem63a, Tppp3, Trabd, Trim24, Trim25, Trim39, Tshz2, Tspan4, Tube1,
Tulp4, Ube3a, Uck1, Ufc1, Umod, Unc45b, Uts2, Vat1l, Vav1, Vpreb3, Vps4a, Wdr6, Wnt2b, Wscd1, Wwtr1, Xbp1, Zbtb20, Zcchc12, Zfp24, Zfp423, Zfp518a, Zfp521, Zfp618, Zmpste24, ZNF208
